cardiac jelly
Danio rerio, FishEnrichr library Anatomy GeneRIF Predicted zscore

Set type: genes predicted for the term from their co-expression with genes already linked to it

Genes (48):
adgra2 amotl2a ccdc80 cdh2 cdon dusp6 egfl7 ephb4a fgf3 foxc1a frem1b fzd2 gata4 gpc4 heg1 hmcn2 hspb7 ism1 itga5 kank2 kcnh6a lama5 lamb1a lrp5 ltbp3
mmp15b myh10 myh7 myo1cb net1 notch1b nppb ntn2 pdgfra popdc2 prdm5 ptch2 rnf207b rock2a smtnl2 tbx5a tgfb2 tgfb3 trpv4 wls wnt5b wwtr1 yap1
